Organism: Drosophila melanogaster
Source: Gene Ontology annotations
Aspect: molecular function
Evidence codes: IBA biological aspect of ancestor; IEA electronic annotation; ISS sequence or structural similarity

Genes annotated directly (1):
- Enoph (Enolase-phosphatase): enables, IEA; ISS; IBA

GO term: acireductone synthase activity
Catalysis of the reactions:5-methylsulfanyl-2,3-dioxopentyl phosphate + H2O = 1,2-dihydroxy-5-(methylsulfanyl)pent-1-en-3-one + phosphate.
Identifier: GO:0043874
Parent terms: is a phosphatase activity
